Gene list: TG(18:1(11Z)/20:5(5Z,8Z,11Z,14Z,17Z)/18:3(9Z,12Z,15Z))
Species: Homo sapiens
Database: Harmonizome dataset HMDB Metabolites of Enzymes
Link: http://www.hmdb.ca/metabolites/HMDB49632
Set type: metabolite
Association: protein-metabolite associations by manual literature curation
Measurement: association by literature curation

Genes (34):
APOA1, APOA4, APOA5, APOB, APOC3, APOE, CD36, CEL, CES1, CETP, CPT1A, CPT1B, CPT2, DGAT1, DGAT2, LIPA, LIPC, LIPE, LIPF, LIPG, LPL, MGLL, MOGAT1, MOGAT2, MOGAT3,
MTTP, P4HB, PLB1, PNLIP, PNLIPRP1, PNLIPRP2, PNPLA3, PNPLA4, SLC27A1
